Transcription factor: ASCL4 (achaete-scute family bHLH transcription factor 4)
Species: Homo sapiens
Database: ChEA3 tissue library, all tissues
Content: genes co-expressed with the factor in samples of this tissue

Co-expressed genes (300):
RP11-383G10.1, RP11-133L14.2, ZNF781, CTD-2623N2.3, RP11-90O23.1, GS1-124K5.7, RP11-420A21.1, OVCH1, HTR4, SNAPC5P1, FGD6, ZNF37CP, RP11-700F16.2, HERC2P7, OTUD7B, RP11-252A24.8, CLPSL2, RPL21P13, CTC-360J11.4, AC060834.2, RPL21P122, CIPC, PSMD12, ZFP30, FAM185BP,
CFAP77, C19orf67, NDUFA5, SUMO4, HTN3, TTLL13, NKAP, HPSE, KCNJ14, RP13-228J13.6, SLC9D1, DPF3, SUCLG2P4, CTD-2006C1.10, ZNF736, POTEC, EIF1AD, LNP1, USP9YP4, ZNF425, NPIPA2, AC016582.2, RP11-578F21.3, LY6G6F, TAFA4,
CTD-2186M15.1, SLC22A16, NSA2, CEP78, SPATA2P1, SEL1L2, EEF1B2P3, CLEC1B, PTPN14, OR7D2, CTXND1, FCRL5, NR1I3, SRD5A1, ISM2, ATP11A, RP11-749H20.3, MAPRE2, ITGAD, RP11-690G19.4, RP11-397E7.1, EEF1DP3, RPL37, MED23, TXNDC12,
RP11-176H8.1, RBM7, RP11-453N18.1, CSTL1, C15orf61, CPN2, GABRR1, TEX35, CYP2U1, FAM111B, EPS15P1, FAM13A, ZNF37BP, RP11-286N22.8, SULT1B1, RP11-693N9.2, HTRA4, CROT, IL12RB2, AGBL4, HHAT, ALG10, GDF5-AS1, NUP133, PDCD6IPP2,
RP11-680E19.1, RP11-562I5.2, COL24A1, ARMC8, UTP25, IGHVII-23-1, SCART1, PIBF1, RP11-47I22.4, DSPP, AP000705.8, ULBP1, GLIPR1L2, ANGEL2, EPPIN, EFCAB6, C16orf96, VBP1, APOL6, ASPA, PTPRVP, CTH, ASB4, TMC2, ARHGEF10,
AL354822.1, VAV3, DIPK2B, PDK3, ANKRD36BP2, RPL29P23, EXOSC10, NANOGP1, HSPA8P11, SSX13P, RP5-1198O20.5, RP11-478C6.6, ADAMTS6, POLR1G, ATP5MJ, RP13-726E6.2, CARINH, USP43, UVSSA, LIPC, FPR3, KRT8P24, NPIPA3, ST6GAL2, TNRC18P1,
SIM1, REST, NOX5, RPUSD2, PFN1P2, TPK1, TIGD1, BCL2L15, SPATA6L, TNRC18P2, FBXO25, BMS1P17, AL355480.3, ZNF560, PPM1D, ATOH1, RP11-638L3.4, PSMD12P1, PMCHL1, TMEM182, DNAH2, DEFB108B, ADGRF5, MYLK3, TMEM62,
AP002962.1, PLA2G5, AFF3, ODAPH, RASA4CP, RP4-791K14.2, SMIM31, GOLGA2P11, ACP6, DENND2C, GALNTL5, SETMAR, FBXO15, SLC4A1AP, ZNF285, ZNF224, EYS, GNB1L, TOGARAM2, MLIP, RP11-1223D19.1, SEPTIN12, LHCGR, RP11-507M3.1, OTUD6A,
EBAG9, TMEM229B, PRKAR2A, ARPC3P5, XAF1, GLRA1, ZC3H11D, HNF1B, YES1, LDHAL6CP, TRAPPC3L, SH2D6, ATAD2, C10orf67, DUX4L9, ITGB1BP1, ATP9B, NOTCH2NLA, CCDC169, RASA4B, PHACTR3, ZSCAN30, FRK, CYP46A1, AKR7L,
TRAPPC12, SPATA31A7, KCNE4, SNAPC5, PTPRM, HYPK, AL513523.1, AL513523.2, SYAP1, CPQ, GAS2L2, DAW1, ABC7-42404400C24.1, AC114755.7, OMG, DAOA, POTEM, NEK11, GOLGA8R, AC019109.1, GLRA3, TMED8, SCML4, RPL21P7, SRSF12,
AC024560.3, PDZD7, BRI3BPP1, UNC13B, USP9YP3, HAAO, IGFL4, NDUFAF6, ZFP41, FER, MFN1, RP11-452D2.2, RP11-515E23.1, ASB3, RP11-678L1.1, MIX23, RP11-313J2.1, OR7A19P, WBP2NL, SPATA31G1, STPG1, RP1-315G1.1, ADGRE4P, ATE1, TXK,
AACS, ENTHD1, MAP2K4P1, CENPBD2P, ADAM32, LGR5, TCTN1, PTGIR, SZT2, PDZRN3, WFDC12, GFOD2, CABP4, REPS2, ZRANB3, VPS54, NXNL2, KCNV1, NAV3, ZNF280D, SLC16A4, USH2A, PCDHA4, CTD-2554C21.2, MIPOL1
